Set: FEMALE REPRODUCTIVE ORGAN CANCER
Species: Homo sapiens
Database: Enrichr library Jensen DISEASES Curated 2025
Set type: genes associated with a disease
Resource: http://diseases.jensenlab.org/

Genes (23):
BRCA1, RAD51C, BRCA2, BARD1, MLH1, MSH2, PIK3CA, PALB2, BRIP1, AKT1, CTNNB1, CDH1, NBN, TP53, PMS2, RAD51D, CHEK2, PRKN, MSH6, STK11, RAD50, MRE11, OPCML
